# negative regulation of cellular protein localization

Organism: Homo sapiens
Source: Harmonizome dataset GO Biological Process Annotations 2015
Set type: biological process

Genes (107):
- TXN (thioredoxin)
- ITGB1BP1 (integrin subunit beta 1 binding protein 1)
- DMTN (dematin actin binding protein)
- GAS6 (growth arrest specific 6)
- LZTS2 (leucine zipper tumor suppressor 2)
- FAM89B (family with sequence similarity 89 member B)
- CHP1 (calcineurin like EF-hand protein 1)
- NUMB (NUMB endocytic adaptor protein)
- MTOR (mechanistic target of rapamycin kinase)
- INPP5K (inositol polyphosphate-5-phosphatase K)
- PPM1B (protein phosphatase, Mg2+/Mn2+ dependent 1B)
- WWTR1 (WW domain containing transcription regulator 1)
- TNFSF14 (TNF superfamily member 14)
- TRIP6 (thyroid hormone receptor interactor 6)
- KCNE1 (potassium voltage-gated channel subfamily E regulatory subunit 1)
- UACA (uveal autoantigen with coiled-coil domains and ankyrin repeats)
- NF1 (neurofibromin 1)
- CABP1 (calcium binding protein 1)
- PKDCC (protein kinase domain containing, cytoplasmic)
- MDFIC (MyoD family inhibitor domain containing)
- EMD (emerin)
- ASTN2 (astrotactin 2)
- APOD (apolipoprotein D)
- SP100 (SP100 nuclear body protein)
- CCDC22 (CCC complex scaffolding subunit CCDC22)
- COMMD1 (copper metabolism domain containing 1)
- RHOQ (ras homolog family member Q)
- PPFIA1 (PPFI scaffold protein A1)
- APC2 (APC regulator of Wnt signaling pathway 2)
- CSK (C-terminal Src kinase)
- BMP7 (bone morphogenetic protein 7)
- GOPC (golgi associated PDZ and coiled-coil motif containing)
- AXIN2 (axin 2)
- BCL2L1 (BCL2 like 1)
- DYRK2 (dual specificity tyrosine phosphorylation regulated kinase 2)
- CD27 (CD27 molecule)
- GSK3B (glycogen synthase kinase 3 beta)
- ACTN2 (actinin alpha 2)
- PKD1 (polycystin 1, transient receptor potential channel interacting)
- C1QTNF3 (C1q and TNF related 3)
- LRRC15 (leucine rich repeat containing 15)
- AP2M1 (adaptor related protein complex 2 subunit mu 1)
- NEDD4L (NEDD4 like E3 ubiquitin protein ligase)
- CDK5 (cyclin dependent kinase 5)
- FAF1 (Fas associated factor 1)
- PARK7 (Parkinsonism associated deglycase)
- BARD1 (BRCA1 associated RING domain 1)
- MXI1 (MAX interactor 1, dimerization protein)
- LRRK2 (leucine rich repeat kinase 2)
- TBC1D10C (TBC1 domain family member 10C)
- LZTFL1 (leucine zipper transcription factor like 1)
- SNX33 (sorting nexin 33)
- PBLD (phenazine biosynthesis like protein domain containing)
- FLCN (folliculin)
- GDI1 (GDP dissociation inhibitor 1)
- ADIPOQ (adiponectin, C1Q and collagen domain containing)
- ANGPT1 (angiopoietin 1)
- TMEM59 (transmembrane protein 59)
- PPP2R5A (protein phosphatase 2 regulatory subunit B'alpha)
- SRI (sorcin)
- NFKBIA (NFKB inhibitor alpha)
- TAX1BP3 (Tax1 binding protein 3)
- DAB2IP (DAB2 interacting protein)
- USP17L2 (ubiquitin specific peptidase 17 like family member 2)
- CYLD (CYLD lysine 63 deubiquitinase)
- MAPK7 (mitogen-activated protein kinase 7)
- FBXW11 (F-box and WD repeat domain containing 11)
- MDFI (MyoD family inhibitor)
- TMBIM1 (transmembrane BAX inhibitor motif containing 1)
- TACC3 (transforming acidic coiled-coil containing protein 3)
- PKD2 (polycystin 2, transient receptor potential cation channel)
- CAV3 (caveolin 3)
- SNAI2 (snail family transcriptional repressor 2)
- LEPROT (leptin receptor overlapping transcript)
- DACT3 (dishevelled binding antagonist of beta catenin 3)
- SOX4 (SRY-box transcription factor 4)
- GPM6B (glycoprotein M6B)
- SFRP5 (secreted frizzled related protein 5)
- PID1 (phosphotyrosine interaction domain containing 1)
- PDE2A (phosphodiesterase 2A)
- CLTC (clathrin heavy chain)
- RANGAP1 (Ran GTPase activating protein 1)
- PKIA (cAMP-dependent protein kinase inhibitor alpha)
- RAB23 (RAB23, member RAS oncogene family)
- TRIM29 (tripartite motif containing 29)
- NLRP12 (NLR family pyrin domain containing 12)
- PKIG (cAMP-dependent protein kinase inhibitor gamma)
- CD36 (CD36 molecule (CD36 blood group))
- SIN3A (SIN3 transcription regulator family member A)
- FZD1 (frizzled class receptor 1)
- IL10 (interleukin 10)
- PPM1A (protein phosphatase, Mg2+/Mn2+ dependent 1A)
- TRIM40 (tripartite motif containing 40)
- PSMD10 (proteasome 26S subunit, non-ATPase 10)
- LYPLA1 (lysophospholipase 1)
- LITAF (lipopolysaccharide induced TNF factor)
- SUFU (SUFU negative regulator of hedgehog signaling)
- NFKBIE (NFKB inhibitor epsilon)
- OTUD7B (OTU deubiquitinase 7B)
- NLRP3 (NLR family pyrin domain containing 3)
- LYPLAL1 (lysophospholipase like 1)
- PARP10 (poly(ADP-ribose) polymerase family member 10)
- TONSL (tonsoku like, DNA repair protein)
- THRA (thyroid hormone receptor alpha)
- NFKBIL1 (NFKB inhibitor like 1)
- DAB2 (DAB adaptor protein 2)
- G3BP2 (G3BP stress granule assembly factor 2)

Link: http://amigo.geneontology.org/amigo/term/GO:1903828
